Disease: Nongerminomatous Germ Cell Tumor
Species: Homo sapiens
Database: DisGeNET, all sources
UMLS: C1266158
Class: Neoplastic Process

Score 0.3 or more (1):
- BRAF (B-Raf proto-oncogene, serine/threonine kinase)

Score below 0.1, mostly text-mined (33):
- AFP (alpha fetoprotein)
- TP53 (tumor protein p53)
- EGFR (epidermal growth factor receptor)
- ERBB2 (erb-b2 receptor tyrosine kinase 2)
- KIT (KIT proto-oncogene, receptor tyrosine kinase)
- MIB1 (MIB E3 ubiquitin protein ligase 1)
- CD44 (CD44 molecule (IN blood group))
- CSH1 (chorionic somatomammotropin hormone 1)
- CSH2 (chorionic somatomammotropin hormone 2)
- EGF (epidermal growth factor)
- ESR1 (estrogen receptor 1)
- FGFR1 (fibroblast growth factor receptor 1)
- MAGEA1 (MAGE family member A1)
- MKI67 (marker of proliferation Ki-67)
- CXCL12 (C-X-C motif chemokine ligand 12)
- SOX2 (SRY-box transcription factor 2)
- ITPRID2 (ITPR interacting domain containing 2)
- TGFA (transforming growth factor alpha)
- BCL10 (BCL10 immune signaling adaptor)
- CD163 (CD163 molecule)
- CLSTN1 (calsyntenin 1)
- SMUG1 (single-strand-selective monofunctional uracil-DNA glycosylase 1)
- DKK3 (dickkopf Wnt signaling pathway inhibitor 3)
- IGHV1-12 (immunoglobulin heavy variable 1-12 (pseudogene))
- CD274 (CD274 molecule)
- MYOZ2 (myozenin 2)
- DDX4 (DEAD-box helicase 4)
- TRIM44 (TRIM family member 44)
- SLAMF7 (SLAM family member 7)
- TET1 (tet methylcytosine dioxygenase 1)
- MAGED4B (MAGE family member D4B)
- TCF7L1 (transcription factor 7 like 1)
- MAGED4 (MAGE family member D4)
